Organism: Homo sapiens
Source: Rat Genome Database disease ontology annotations
Evidence codes: EXP inferred from experiment; IAGP association of genotype and phenotype; ISS sequence or structural similarity

Genes annotated directly (1):
- RHO (rhodopsin): EXP from CTD; IAGP from ClinVar; IAGP from OMIM; 7 more

Disease: congenital stationary night blindness autosomal dominant 1
A congenital stationary night blindness characterized by autosomal dominant inheritance that has material basis in mutations in the RHO gene on chromosome 3q22.1.
Identifier: DOID:0110862
Synonyms: CSNBAD1; rhodopsin-related congenital stationary night blindness
Parent terms: is a congenital stationary night blindness; is a autosomal dominant disease
